# BLOC-1 complex

Organism: Rattus norvegicus
Source: Gene Ontology annotations
Aspect: cellular component
Evidence codes: IBA biological aspect of ancestor; IEA electronic annotation; ISO sequence orthology; ISS sequence or structural similarity

A protein complex required for the biogenesis of specialized organelles of the endosomal-lysosomal system, such as melanosomes and platelet dense granules. Many of the protein subunits are conserved between mouse and human; the mouse complex contains the Pallidin, Muted, Cappuccino, Dysbindin, Snapin, BLOS1, BLOS2, AND BLOS3 proteins.

Genes annotated directly (8):
- Dtnbp1 (dystrobrevin binding protein 1): part of, ISS; IBA; IEA; ISO
- Bloc1s2 (biogenesis of lysosomal organelles complex-1, subunit 2): part of, ISS; IBA; ISO
- Bloc1s1 (biogenesis of lysosomal organelles complex-1, subunit 1): part of, IEA; ISS; IBA; ISO
- Bloc1s4 (biogenesis of lysosomal organelles complex 1 subunit 4): part of, IBA; IEA; ISO
- Bloc1s5 (biogenesis of lysosomal organelles complex 1 subunit 5): part of, IEA; ISS; IBA; ISO
- Bloc1s6 (biogenesis of lysosomal organelles complex 1 subunit 6): part of, ISS; IBA; IEA
- Snapin (SNAP-associated protein): part of, IEA; ISS; IBA; ISO
- Rdh5 (retinol dehydrogenase 5): part of, IEA

Genes annotated directly: part of, ISO (4):
- Bloc1s3 (biogenesis of lysosomal organelles complex-1, subunit 3)
- Cyth2 (cytohesin 2)
- Washc1 (WASH complex subunit 1)
- Washc4 (WASH complex subunit 4)

Genes annotated directly: colocalizes with, ISS | part of, ISO (5):
Kxd1 Pi4k2a Snap25 Snap47 Stx12

Identifier: GO:0031083
Parent terms: is a BLOC complex
